Organism: Caenorhabditis elegans
Source: WormEnrichr library GO Molecular Function GeneRIF
Set type: genes linked to the term through PubMed papers that mention both

Genes (41):
tat-1 lsy-2 pmk-3 daf-16 hsp-60 mei-1 cls-1 dpy-27 par-1 pch-2 dnj-13 figl-1 spd-1 mei-2 rab-10 ran-1 pmr-1 eff-1 wrn-1 bmk-1 unc-23 mec-12 drh-3 ubxn-3 dlc-1
dma-1 dpy-26 dhc-1 dpy-28 unc-116 him-6 dnc-1 ppfr-1 smcl-1 dnpp-1 clp-1 mrck-1 cdc-37 puf-8 catp-6 cdc-42

Gene set: ATPase activity (GO:0016887)
